Organism: Homo sapiens
Source: ChEA3 tissue library, heart
Content: genes co-expressed with the factor in samples of this tissue

Co-expressed genes (300):
KLHL13, MB21D2, COL21A1, FOLH1, CNOT11, TOP2B, SLC27A6, GAS2L3, SLF1, GPRIN3, SAMTOR, LNX2, FANCL, LIN9, ANLN, SMIM43, BARD1, PBK, EEIG2, LIN7A, POPDC1, KCNQ3, NRK, PRND, DCK,
ZNF697, PDIK1L, FIGNL1, FAM111B, NLGN1, DEPDC1, USP1, FGF12, CYP39A1, B3GALNT1, ARL5B, ZNF354B, LRRC40, UBE2T, AGL, LPAR3, ZBTB41, C9orf72, LANCL1, SYCP2, SP4, HFM1, UBR1, WDR76, CSRNP3,
ACADL, TRPC6, GAB1, MAN1A2P1, KLF12, FEM1B, STRIP2, CCDC121, CEP70, MATCAP2, PRLR, GPSM2, RCBTB1, DESI2, PRTFDC1, PCDH20, INPP4B, ZNF644, RP11-415I12.2, FPGT, IL17RD, GPM6B, LRRCC1, PKN2, GPRASP3,
MANEA, ELMOD2, KITLG, UBR7, NUP35, ZNF501, ZNF180, CTNNA3, ZNF572, GPR22, MAP10, ASPM, HYLS1, KLHL23, CRYBG3, ERBB4, KIAA1586, TAF9B, SLFN14, PCP4L1, SLC26A7, ATE1, SIKE1, TMEM74, ZNF709,
IFT88, ESCO2, PLN, PTBP2, PTCH2, STAG1, COL24A1, HLTF, OPCML, AF186192.5, SMAD5, CEP192, IGSF11, DEK, NUDT21, MMP16, SWT1, CFAP418, GPRASP2, CEP55, PANK3, GUCY1A2, GLRB, TNNI3K, EFCAB7,
TTK, PPP1R3C, SMC4, MEF2A, CETP, CASD1, MBOAT1, PEG3, LZIC, PURB, KCNA4, DCLRE1A, IKZF2, TBL1XR1, ZNF12, NUP62CL, C4orf46, JAK2, KIF14, CTNNB1, NEDD1, OGN, IFIT1B, RBL1, ZNF704,
TRIM36, CCDC88A, SEPTIN10, EDNRA, ZNF254, PPP1CB, ZNF823, LIN54, KIAA1143, TXNDC16, ETV1, RLF, RRP15, ZNF418, ZNF436, TMEM170B, PYGO1, CCNE2, ZNF492, MIS18BP1, ADGRL3, DENND1B, GAS2, MARCHF11, ZC2HC1A,
ZNF678, PLEKHF2, NUF2, PSD3, SYDE2, RMI1, RANBP17, KIF20B, HSDL1, ZNF181, TADA1, SPIN1, KRABD2, N4BP2, FRMD4B, STRN, RNF144A, IL1RAPL1, OXR1, ZNF654, ZFP3, ING3, KBTBD2, FAM81A, GABRA4,
CNTLN, CDK6, EPC2, TMPO, SEPSECS, ZNF518B, ETAA1, ZNF594, TCEAL7, ZNF98, RADX, SLC8A1, RAD21, PIBF1, GJA1, TCF19, EPM2AIP1, VPS35, ARHGAP5, OPN5, PTGER3, DPY19L4, RARB, YOD1, ZFYVE16,
CDK1, NUP58, MPHOSPH9, ZBTB6, TMSB15A, ZNF627, PLCL2, CCDC102B, LRPPRC, QKI, WDR35, SUZ12, MAPK8, SNX13, S1PR3, NAB1, CGGBP1, GYPA, PPP1R3B, MLH3, NHLRC3, FZD1, ZBED8L, CEP57, KNSTRN,
ZDHHC17, ZBTB26, TOP2A, RAD1, PLCXD3, ZBTB44, ARL6, CENPK, AC010468.1, DPY19L1P1, KLHL15, ZBTB10, BRINP3, CCDC126, PTAR1, L3MBTL4, COL6A6, QRFPR, TBC1D31, ZNF184, TMEM106B, ZNF443, ATF2, DSN1, PPP2R5C,
ASTE1, LNPK, BBS10, TIA1, RBAK, ATF7IP, CCDC54, ARL14EP, ZNF776, TSPAN12, GCFC2, RIPOR2, SLC25A40, WDSUB1, ZNF542P, TMEM126B, KBTBD7, PALS1, RNF19A, PCM1, CMTR2, QSER1, UBTD2, CCNT2, SAXO6

Transcription factor: ZNF367 (zinc finger protein 367)
